regulation of macroautophagy (GO:0016241)
Saccharomyces cerevisiae, YeastEnrichr library GO Biological Process 2018

Set type: genes annotated to a Gene Ontology biological process

Genes (26):
- FAR11 (Far11p)
- VPS52 (Vps52p)
- PHO85 (cyclin-dependent serine/threonine-protein kinase PHO85)
- ATG8 (ubiquitin-like protein ATG8)
- RPD3 (histone deacetylase RPD3)
- PCL1 (Pcl1p)
- SNF1 (AMP-activated serine/threonine-protein kinase catalytic subunit SNF1)
- IML1 (GTPase-activating protein IML1)
- SIC1 (cyclin-dependent protein serine/threonine kinase inhibiting protein SIC1)
- EPL1 (Epl1p)
- GCN1 (Gcn1p)
- KSP1 (putative serine/threonine protein kinase KSP1)
- PHO80 (Pho80p)
- ATG23 (Atg23p)
- PCL5 (Pcl5p)
- HOG1 (mitogen-activated protein kinase HOG1)
- ESA1 (NuA4 histone acetyltransferase complex catalytic subunit ESA1)
- VPS34 (phosphatidylinositol 3-kinase VPS34)
- NPR2 (nitrogen permease regulating protein NPR2)
- NPR3 (Npr3p)
- VPS51 (Vps51p)
- TPK1 (cAMP-dependent protein kinase catalytic subunit TPK1)
- GCN2 (serine/threonine-protein kinase GCN2)
- CLG1 (Clg1p)
- TRS33 (Trs33p)
- XRN1 (chromatin-binding exonuclease XRN1)
